Organism: Homo sapiens
Source: miEAA, miRPathDB WikiPathways mature

microRNAs (56):
hsa-miR-99b-3p, hsa-miR-664b-5p, hsa-miR-127-3p, hsa-miR-6881-5p, hsa-miR-152-3p, hsa-miR-574-3p, hsa-miR-6786-3p, hsa-miR-133b, hsa-miR-3972, hsa-miR-1295b-5p, hsa-miR-146b-5p, hsa-miR-155-5p, hsa-miR-4681, hsa-miR-7-5p, hsa-miR-219a-5p, hsa-miR-200c-3p, hsa-miR-7-1-3p, hsa-miR-582-5p, hsa-miR-6876-3p, hsa-miR-146a-5p, hsa-miR-424-5p, hsa-miR-1-3p, hsa-miR-580-5p, hsa-miR-140-5p, hsa-miR-5572,
hsa-miR-4304, hsa-miR-200b-3p, hsa-miR-145-5p, hsa-miR-4424, hsa-miR-143-3p, hsa-miR-7109-3p, hsa-miR-142-5p, hsa-miR-3659, hsa-miR-30c-5p, hsa-miR-433-5p, hsa-miR-668-3p, hsa-miR-3936, hsa-miR-29b-3p, hsa-miR-124-3p, hsa-miR-126-3p, hsa-miR-132-3p, hsa-miR-2467-5p, hsa-miR-497-5p, hsa-miR-1202, hsa-miR-195-5p, hsa-miR-6802-5p, hsa-miR-3677-5p, hsa-miR-144-5p, hsa-miR-196b-3p, hsa-miR-4643,
hsa-miR-101-3p, hsa-miR-2278, hsa-miR-6766-3p, hsa-miR-135a-5p, hsa-miR-1233-5p, hsa-miR-224-5p

microRNA set: Regulation of Actin Cytoskeleton
